# Marek Disease

Organism: Homo sapiens
Source: Enrichr library DisGeNET
Set type: genes associated with a disease
Resource: https://www.disgenet.org

Genes (10):
- FLNB (filamin B)
- HLA-C (major histocompatibility complex, class I, C)
- MIR155 (microRNA 155)
- NXF1 (nuclear RNA export factor 1)
- SATB1 (SATB homeobox 1)
- SEC14L2 (SEC14 like lipid binding 2)
- TERT (telomerase reverse transcriptase)
- TNFRSF8 (TNF receptor superfamily member 8)
- TP53 (tumor protein p53)
- USO1 (USO1 vesicle transport factor)
